TMEM18 (Homo sapiens): relations recorded in curated interaction databases

TMEM18 interacts with CHRND (BioGRID) [PMID 33961781]; CHST5 (BioGRID) [PMID 33961781]; COPS5 (BioGRID) [PMID 21145461]; GALT (BioGRID) [PMID 33961781]; HPN (BioGRID) [PMID 33961781]; IFNLR1 (BioGRID) [PMID 33961781]; KLRC3 (BioGRID) [PMID 33961781]; MMAB (BioGRID) [PMID 33961781]; RBM38 (BioGRID) [PMID 33961781]; REEP4 (IntAct/BioGRID) [PMID 32296183]; RETREG3 (IntAct/BioGRID) [PMID 32296183]; TM9SF2 (BioGRID) [PMID 33961781]; TPK1 (BioGRID) [PMID 33961781].